Organism: Homo sapiens
Source: miEAA, miRTarBase mature

microRNAs (20):
hsa-miR-16-5p, hsa-miR-221-3p, hsa-miR-2467-3p, hsa-miR-3136-3p, hsa-miR-4270, hsa-miR-4434, hsa-miR-4441, hsa-miR-4468, hsa-miR-4516, hsa-miR-4530, hsa-miR-5703, hsa-miR-6081, hsa-miR-6510-5p, hsa-miR-6754-5p, hsa-miR-6760-5p, hsa-miR-6770-5p, hsa-miR-6804-5p, hsa-miR-6878-5p, hsa-miR-7155-3p, hsa-miR-922

microRNA set: SPRYD3
